LINC02451
Homo sapiens, Enrichr library lncHUB lncRNA Co-Expression

Set type: genes whose expression correlates most with the named gene across public RNA-seq samples
Resource: https://amp.pharm.mssm.edu/lnchub/

Genes (100):
ADAM30 ARHGEF25 ARL9 ATE1 ATG101 BCL7C C16orf95 C1QTNF12 C20orf173 CARD18 CATSPER4 CBLL2 CCT8L2 CHRNE CNOT2 COL13A1 CPZ CTAG1B CYB5R2 CYLC2 DCTN2 DKKL1 EN1 FAHD2B FAM178B
FAM47B FGD1 FGFR2 FKBPL FOXC1 FOXC2 FOXF2 FOXL1 FOXS1 GLI1 GPR78 IL31 ISM1 KIF2B LGALS1 LIN37 LMO4 LOXL3 MBD6 MFAP2 MGAT4D NFILZ NLRP10 NSMCE4A NUTF2
OR10G3 OR12D3 OR1A2 OR2S2 OR4C5 OR4D11 OR4D9 OR4K2 OR51Q1 OR51V1 OR5C1 OR6C76 OR6S1 OR6Y1 OR8I2 OR8K1 OR9Q1 PCNT PDZD7 PGBD2 PLOD1 POLR2I PPHLN1 PPP1R14B PPP1R14C
PRICKLE1 PROP1 PTCH1 PYGM RNF25 ROPN1 ROPN1B RP9 SCNN1D SEMA4C SLC35G4 SNTG2 SPATA3 SUN5 TAAR5 TBX18 TMEM225 TMEM39B TMPRSS12 TMSB10 UTP11 XAGE3 ZCCHC13 ZNF593 ZNRF4
